# epithelial cell morphogenesis

Organism: Xenopus tropicalis
Source: Gene Ontology annotations
Aspect: biological process
Evidence codes: IBA biological aspect of ancestor; ISS sequence or structural similarity

The change in form that occurs when an epithelial cell progresses from its initial formation to its mature state.

Genes annotated directly (6):
- grhl2 (grainyhead like transcription factor 2): acts upstream of or within, ISS
- pof1b (POF1B, actin binding protein): involved in, IBA
- rilpl1 (Rab interacting lysosomal protein-like 1): acts upstream of or within, ISS
- rilpl2 (Rab interacting lysosomal protein like 2): acts upstream of or within, ISS
- sipa1l3 (signal induced proliferation associated 1 like 3): involved in, IBA
- spint2 (serine peptidase inhibitor, Kunitz type, 2): involved in, IBA

Identifier: GO:0003382
Parent terms: is a cell morphogenesis; part of epithelial cell development
